Compound: Metazocine
Species: Homo sapiens
Database: Probes & Drugs

Targets (4):
- OPRD1 (opioid receptor delta 1): cellular pActivity 6.85
- OPRK1 (opioid receptor kappa 1): cellular pActivity 7.46
- SIGMAR1 (sigma receptor chaperone 1): biochemical pActivity 5.68
- OPRM1 (opioid receptor mu 1): biochemical pActivity 7.03; cellular pActivity 7.91
